PMC5668942-supp Gr.216721.116 Supplemental Data S2.xlsx-Skin Sun Exposed IR-TE-EDF1 INSR
Homo sapiens, Enrichr library Rummagene kinases

Study: PMC5668942
Set type: gene sets mined from supplementary tables of open-access papers
Resource: https://rummagene.com/

Genes (1611):
AAAS, ABCA5, ABCA6, ABCC5, ABCD3, ABHD3, ABR, ABTB1, ABTB3, ACAD10, ACAD9, ACADVL, ACAP1, ACAP3, ACD, ACIN1, ACTR8, ACVR2A, ACYP1, ADAM15, ADAMTS1, ADAMTS2, ADAMTS9, ADAMTSL4, ADARB1,
ADD3, ADGRD1, ADGRG1, ADM, ADNP, ADTRP, AEBP1, AGAP1, AGBL5, AGFG2, AGPAT1, AGRN, AHDC1, AJUBA, AK8, AKAP12, AKAP8, AKAP8L, AKAP9, AKT1, AKT1S1, ALAD, ALDH3A1, ALDH3A2, ALDOA,
ALG6, ALG8, ALOX15B, ALPL, ALS2, AMOTL1, ANGEL1, ANGPTL2, ANKH, ANKHD1, ANKHD1-EIF4EBP3, ANKIB1, ANKRD13A, ANKRD29, ANKRD37, ANKRD9, ANKS6, ANO1, ANO6, ANXA1, ANXA4, AP3B1, AP4B1, AP5M1, APBA3,
APPBP2, APRT, AQP3, ARFGEF1, ARGLU1, ARHGAP12, ARHGAP24, ARHGAP30, ARHGAP32, ARHGAP33, ARHGAP35, ARHGAP40, ARHGAP45, ARHGEF10L, ARHGEF16, ARHGEF19, ARHGEF26, ARHGEF28, ARHGEF3, ARHGEF9, ARID1A, ARID2, ARID5A, ARIH1, ARL1,
ARMC6, ARMC7, ARMCX4, ARRB1, ARSA, ASAP2, ASAP3, ASB1, ASIP, ASPH, ATAD2B, ATF1, ATG4B, ATG7, ATL1, ATOSB, ATP10B, ATP1A1, ATP2A2, ATP2B4, ATP2C2, ATP5F1E, ATP5F1EP2, ATP6V0A4, ATP6V0B,
ATP6V1B1, ATP6V1C1, ATRN, AUP1, AURKAIP1, AURKB, AXIN1, B4GALT2, BABAM2, BACE1, BAG6, BAIAP2, BAP1, BBC3, BBS1, BBS7, BCAN, BCAP29, BCCIP, BCL11A, BCL2L1, BCL6, BCL7B, BEST2, BICD2,
BICDL2, BID, BIN1, BLTP2, BMAL1, BNIP2, BOLA1, BORCS8-MEF2B, BRAP, BRAT1, BRD1, BRD10, BTBD16, BTD, BUB1B-PAK6, BUB3, BUD23, C1QTNF1, C1QTNF12, C1QTNF3, C1QTNF7, C1S, C2CD2, C2CD5, CACNA1H,
CADM3, CALCOCO1, CALCRL, CALM1, CALML4, CAMK2D, CAMSAP3, CAMTA2, CAPN12, CAPN3, CAPZB, CASC3, CASK, CASTOR1, CASZ1, CAT, CAV1, CBARP, CBLB, CBLL1, CBLL2, CC2D1A, CCDC102A, CCDC174, CCDC50,
CCDC88B, CCM2, CCND3, CCNE1, CCNF, CCNG2, CCNT2, CD163, CD164, CD2BP2, CD40, CD47, CDC16, CDC25B, CDC42EP3, CDC42SE1, CDHR1, CDIN1, CDIP1, CDK19, CDK9, CDKN2C, CDS2, CELF1, CELF2,
CELSR1, CELSR2, CEMIP, CEMIP2, CENPM, CENPP, CENPV, CEP120, CEP192, CEP350, CEP63, CEP89, CERS3, CFAP20, CFAP251, CFAP410, CFD, CFI, CFL2, CHCHD7, CHD1L, CHD4, CHI3L1, CHIC2, CHMP1A,
CHN1, CHTOP, CHUK, CIDEA, CIRBP, CIT, CKMT2, CLASP2, CLDN15, CLDN7, CLINT1, CLIP2, CLK1, CLK4, CLMN, CLN5, CLPB, CLSTN1, CLSTN3, CLTC, CMTM3, CMYA5, CNNM2, CNNM3, CNOT12,
CNOT3, CNR1, CNTNAP1, COASY, COL13A1, COL14A1, COL17A1, COL18A1, COL1A1, COL1A2, COL27A1, COL3A1, COL4A5, COL5A1, COL6A1, COL6A3, COL9A3, COMTD1, COQ9, CORIN, CPB1, CPOX, CPSF6, CPVL, CRBN,
CREB3L4, CREB5, CREBBP, CREBZF, CRISP3, CRTC1, CRY1, CRYAB, CRYBG2, CSF1R, CST3, CST7, CSTF3, CSTPP1, CTDP1, CTNNBIP1, CTNNBL1, CTSF, CTTN, CYB561D2, CYBA, CYFIP2, CYLD, CYP2E1, CYP2R1,
CYP39A1, CYP4X1, CYREN, CYTH1, CZIB, DAAM1, DAPK3, DBNDD2, DBP, DCAF1, DCAF15, DCAF5, DCAKD, DCLK1, DCN, DCP2, DCTN1, DDAH1, DDAH2, DDB2, DDIT3, DDR1, DDRGK1, DDX39A, DDX41,
DDX47, DDX5, DDX54, DECR1, DEDD2, DEGS2, DENND1A, DENND4C, DGAT1, DGAT2, DGCR8, DHPS, DHX15, DHX16, DHX37, DHX58, DIAPH2, DIO2, DIPK1B, DLG2, DLG3, DLG5, DLX5, DMAC2, DMAP1,
DMD, DMXL1, DNAH1, DNAH17, DNAJA2, DNAJA4, DNAJB11, DNAJC4, DNASE1L1, DNM2, DNMBP, DNMT1, DPEP1, DPM2, DPP7, DPYSL3, DRAP1, DSG1, DSP, DST, DTX1, DUSP14, DUSP2, DUSP23, DUSP3,
DUT, DXO, DYNC1H1, DYNC1LI2, DYRK2, ECI1, ECM1, ECSCR, EDN2, EDNRA, EEIG1, EFCC1, EGFLAM, EGFR, EHBP1, EHBP1L1, EHD1, EIF2A, EIF2S1, EIF3G, EIF4G2, EIF4G3, EIF6, ELL3, ELMO3,
ELN, ELOA, ELP5, EMC9, EMCN, EMD, EMILIN1, EML1, EML2, EMP3, ENKD1, ENTPD5, ENY2, EPAS1, EPB41L5, EPC1, EPC2, EPDR1, EPHA1, EPHB1, EPHB6, EPHX2, EPHX3, ERCC2, ERF,
ERI2, ERI3, ERICH1, ERN1, ESRP1, ESYT3, ETNK1, EVA1B, EXOC1, EXOC4, EXOC6, F12, FAAP100, FADS3, FAM110A, FAM120B, FAM13A, FAM174C, FAM229A, FAM50A, FANCL, FAR2, FASTK, FASTKD4, FAT1,
FAT2, FBL, FBLN2, FBXL15, FBXL16, FBXL19, FBXO22, FBXO3, FBXO32, FBXO38, FBXO42, FBXO5, FBXW5, FCHSD1, FER, FERMT1, FGF11, FGFR3, FHIP1B, FIP1L1, FKBP10, FKBP2, FLNB, FLOT2, FLRT2,
FMC1, FMC1-LUC7L2, FMN1, FMNL3, FN3K, FNDC3A, FOS, FOSB, FOSL2, FOXK2, FOXM1, FRYL, FST, FTSJ3, FXR1, FXYD1, FYN, FZD10, FZD6, FZR1, GALE, GALNS, GAREM1, GATB, GATM,
GBP1, GBP2, GBP3, GCFC2, GCHFR, GDI1, GDPD2, GDPD3, GFUS, GJB3, GLDN, GLS, GNAI1, GNAO1, GNPAT, GOLGB1, GORASP2, GOSR2, GPAM, GPATCH1, GPATCH2, GPATCH2L, GPD1L, GPR146, GPRIN2,
GPSM1, GPT2, GRAMD1C, GRB14, GRB7, GREM1, GRHL3, GSE1, GSK3B, GSN, GSTT1, GTF2A2, GTF3A, GUK1, H2AC4, H2AC8, HACE1, HADH, HAGHL, HAL, HAPLN3, HAUS7, HCCS, HCFC1, HCFC1R1,
HCLS1, HDAC3, HDAC4, HDAC7, HDAC8, HDLBP, HEBP2, HECTD2, HECTD3, HEMK1, HERC1, HERC3, HEXA, HIPK1, HIRIP3, HIVEP3, HLA-DMA, HLA-DQB1, HLA-DQB2, HLF, HMBOX1, HMCES, HMCN2, HMG20A, HMG20B,
HMGCR, HNRNPA2B1, HNRNPH3, HOXB2, HPS4, HSBP1L1, HSD17B2, HSD17B4, HSDL2, HSF1, HSPA14, HSPB7, HSPG2, HTRA3, HUWE1, HYAL2, HYCC1, HYI, ID1, IDE, IDH3G, IFI27, IFI27L1, IFI27L2, IFRD1,
IFRD2, IFT140, IFT27, IFT43, IGF1, IGF1R, IGFBP3, IGFBP7, IGFL2, IGFL3, IGFL4, IL16, IL17D, IL17RE, IL18BP, IL1R1, IL1R2, IL1RAP, IL1RN, IL33R, IL34, IL36R, ILF3, IMP4, IMPDH2,
INF2, ING3, INO80E, INPP4A, INSIG1, INTS1, INTS3, INTS9, IP6K2, IPO11, IQGAP2, IRF2BP2, IRF7, IRX5, ISLR, ITGA1, ITGA6, ITGB2, ITGB3BP, ITGB4, ITGBL1, ITIH3, ITM2B, ITPA, ITPRID2,
JADE2, JAK2, JMJD7, JMJD8, JTB, JUND, KALRN, KAZALD1, KCNIP3, KCNJ12, KCNJ18, KCNK7, KCNMA1, KCNN4, KCTD13, KIAA0040, KIAA1217, KIF13A, KIF22, KIFAP3, KLC4, KLF11, KLF13, KLF3, KLF6,
KLHL18, KLHL29, KLHL36, KLHL42, KLK11, KLK13, KLK5, KLK6, KLK8, KMT2E, KMT5B, KPNA1, KPRP, KRT13, KRT23, KRT7, KRT73, KRT78, KRT79, KTN1, L3HYPDH, LANCL2, LARP4B, LARP6, LAS1L,
LCN10, LDAH, LDLRAD2, LEMD3, LENG8, LGI4, LIMS2, LIN7B, LINGO1, LIPE, LMAN2, LMF1, LMNA, LMNTD2, LMO1, LONRF1, LOX, LOXL1, LPAR2, LPCAT4, LRATD1, LRIF1, LRP1, LRP4, LRP6,
LRPPRC, LRRC14, LRRC15, LRRC23, LRRC32, LRRC75B, LRRK2, LSP1, LTB, LUM, LY6G6C, LYPD6B, LYST, LZIC, MACROD1, MAEA, MAF, MAGED1, MAGI1, MALT1, MAN1B1, MAP2, MAP2K3, MAP2K7, MAP3K1,
MAP4, MAPK15, MAPK3, MAPKAP1, MAPRE2, MAPRE3, MARCHF6, MARCHF7, MARK2, MAX, MB, MBNL1, MBNL3, MBP, MBTPS1, MCEE, MCM9, MCMBP, MCTP1, MCUB, MDFI, MDGA1, MDK, MDP1, MECP2,
MED10, MED8, MEF2B, MEF2D, MEIS1, MELTF, MERTK, METRN, METTL3, MFGE8, MFSD12, MFSD2A, MFSD8, MGAT4B, MIB2, MICAL2, MIDEAS, MIDN, MIEF1, MINK1, MITD1, MITF, MKI67, MKKS, MKLN1,
MKNK2, MLEC, MLF1, MLIP, MMP19, MMP2, MMP28, MMRN1, MMS19, MNT, MOGS, MON1A, MOSMO, MPP7, MPZ, MPZL2, MRC2, MRGPRF, MRPL22, MRPS14, MRPS34, MRTFB, MSH6, MTCH2, MTCL1,
MTERF2, MTF2, MTM1, MTMR10, MTMR11, MTMR4, MTR, MTSS1, MTURN, MUC1, MUC15, MVD, MVK, MX1, MX2, MXD4, MXI1, MXRA8, MYBBP1A, MYBPC1, MYH10, MYH11, MYH14, MYL11, MYL3,
MYL6B, MYO18A, MYO1B, MYO5A, MYO9B, MZF1, N4BP1, N4BP2L2, NAA20, NAA25, NAA30, NAB2, NAE1, NAF1, NAPA, NARS1, NAV2, NBN, NCALD, NCAPG2, NCK2, NDFIP2, NDRG1, NDRG4, NDUFAF6,
NDUFV1, NECTIN1, NELFCD, NELFE, NEO1, NEXN, NFASC, NFATC1, NFE2L2, NFIC, NFIX, NFKB1, NFKB2, NFKBIA, NGLY1, NHERF2, NIN, NIPAL3, NIPBL, NLE1, NME3, NMT1, NOD1, NPAS1, NPDC1,
NPEPL1, NPL, NPR2, NPTN, NR2C1, NR4A2, NRF1, NRG2, NSFL1C, NT5C, NT5DC1, NTHL1, NTM, NUDT12, NUDT14, NUDT16L1, NUDT18, NUDT2, NUDT5, NUDT7, NUP188, NUP214, NUSAP1, NXPH3, OARD1,
OCA2, OCRL, OGT, OLFML3, OS9, OSBPL5, OSBPL6, OSCP1, OXA1L, OXLD1, P4HA2, P4HB, P4HTM, PABIR2, PAK6, PALMD, PAM16, PANK1, PARD3, PARP10, PARP16, PATZ1, PAXX, PCDH1, PCDH7,
PCED1A, PCGF2, PCGF5, PCM1, PCNX1, PCOLCE, PCSK2, PCYT2, PDE4B, PDE4D, PDE5A, PDE8A, PDE8B, PDE9A, PDGFRA, PDIA5, PDLIM3, PDLIM7, PDS5B, PDZRN3, PER1, PEX11B, PEX16, PEX19, PEX5,
PFKFB3, PFKFB4, PFKL, PGAP1, PGF, PGS1, PHACTR3, PHF19, PHF20L1, PHF21A, PHF8, PHLPP1, PHPT1, PHYHIP, PI16, PI4KB, PIAS3, PICALM, PICK1, PIGB, PIGQ, PIGZ, PIH1D1, PIK3IP1, PIP4P2,
PIP5KL1, PITPNA, PJA1, PKIG, PKMYT1, PKN2, PLA2G2A, PLA2G4F, PLAGL1, PLAT, PLB1, PLCD1, PLCH2, PLD1, PLEC, PLEK2, PLEKHG5, PLEKHM2, PLEKHN1, PLK2, PLOD3, PLP1, PLS3, PLXDC2, PLXNB3,
PM20D1, PMEL, PMEPA1, PMP22, PNKP, PNP, PNPLA7, POFUT2, POGK, POLB, POLG, POLR1H, POLR2B, POLR2G, POLR2H, POLR3E, POLR3H, PON3, POPDC2, POSTN, PPARG, PPIG, PPM1A, PPM1G, PPM1M,
PPME1, PPP1R10, PPP1R13B, PPP1R14A, PPP1R16A, PPP1R7, PPP1R9B, PPP2R3A, PPP2R3C, PPP3CB, PPP6C, PPP6R1, PPRC1, PPT2, PRCC, PRDM1, PRDM2, PRIMPOL, PRKAG2, PRKD2, PRMT2, PRPF38B, PRPF8, PRRG1, PRRT1,
PRRT2, PRSS53, PSAP, PSCA, PSMA3, PSMB10, PSMB4, PSMB8, PSMC3IP, PSMD1, PSMD11, PSMD6, PTGDS, PTGER3, PTGES2, PTGFRN, PTPA, PTPN18, PTPN21, PTPN23, PTPN6, PTPRF, PTPRS, PTPRZ1, PUM2,
PUM3, PWWP2A, PXMP2, PXN, PYROXD2, QSOX1, QTRT1, RAB11FIP3, RAB11FIP4, RAB11FIP5, RAB24, RAB2A, RAB30, RAB34, RAB3GAP2, RAB40C, RAB5IF, RAB8A, RABEP2, RABGAP1L, RABGGTA, RABGGTB, RAI2, RALB, RAP1GAP2,
RAP2C, RAPGEF4, RAPGEFL1, RARA, RARS1, RASSF1, RBM25, RBM26, RBM42, RBM45, RBPMS, RBPMS2, RC3H2, RCCD1, RCE1, RCL1, RDH11, RECK, RECQL4, REEP5, RELA, RELB, RELL1, RER1, RGL2,
RGS1, RGS14, RGS3, RHBDD2, RILP, RIN3, RMP64, RNASEH2C, RNASET2, RND3, RNF103, RNF111, RNF135, RNF214, RNF217, RNF39, RNF40, RNF41, RNPEP, ROGDI, RORA, RPLP2, RPRD2, RPS6KB2, RRAGD,
RSAD1, RSF1, RSKR, RTKN, RTN2, RTN4, RUSC1, RWDD3, RXRA, RXYLT1, S100A13, S100A8, SAP18, SAP30L, SAT1, SAT2, SATB1, SAXO6, SBNO2, SCAF8, SCAMP3, SCAP, SCPEP1, SCRIB, SCRN2,
SDCBP2, SDF4, SDK1, SEC14L2, SEC24C, SELENBP1, SEMA4B, SEMA4D, SEMA6A, SEMA7A, SEPTIN1, SEPTIN5, SEPTIN6, SEPTIN9, SERPINB7, SERPINB8, SERPINE2, SERPINF2, SERTAD4, SESTD1, SETDB2, SETX, SFRP1, SGCE, SH3BGR,
SH3BGRL3, SH3BP4, SH3BP5L, SH3D19, SH3GLB1, SH3GLB2, SH3KBP1, SH3PXD2B, SHISA4, SHROOM2, SHROOM3, SIDT2, SIGLEC1, SIGLEC24P, SIGLECL1, SIK3, SIKE1, SIL1, SIPA1, SIRT7, SIX5, SLAMF8, SLC10A3, SLC12A4, SLC12A9,
SLC13A2, SLC15A4, SLC16A11, SLC19A1, SLC19A2, SLC1A5, SLC1A6, SLC20A1, SLC20A2, SLC22A15, SLC22A23, SLC25A25, SLC25A35, SLC25A46, SLC26A9, SLC27A3, SLC29A1, SLC35B3, SLC38A10, SLC38A2, SLC39A10, SLC39A3, SLC39A6, SLC39A7, SLC3A2,
SLC44A1, SLC45A4, SLC49A3, SLC4A7, SLC52A1, SLC52A2, SLC5A6, SLC75A1, SLC7A8, SLC9A9, SLCO2B1, SLCO4A1, SLITRK4, SLK, SLTM, SMARCA2, SMARCAL1, SMARCB1, SMC1A, SMG9, SMIM13, SMNDC1, SMOX, SMTN, SMYD2,
SNAPC2, SNAPIN, SNED1, SNORC, SNU13, SNX13, SNX24, SNX8, SORBS1, SORBS2, SORBS3, SOX15, SPARC, SPARCL1, SPATA7, SPG11, SPHK1, SPIDR, SPIN4, SPINT2, SPNS2, SPON2, SPSB3, SPTAN1, SPTBN1,
SPTBN5, SQLE, SRA1, SRCAP, SREBF2, SRP54, SRSF1, SRSF7, ST3GAL5, STAMBP, STARD13, STARD5, STIM2, STK36, STRIP1, STX3, STX6, SUPT5H, SUPT6H, SYNE2, SYNGR1, SYNM, SYT8, SYTL2, TAF2,
TAMM41, TANC1, TAPT1, TASOR2, TBC1D14, TBC1D16, TBC1D23, TBC1D25, TBCE, TBP, TBX15, TBX3, TC2N, TCAP, TCEA2, TCERG1, TCF12, TCF25, TCF7L2, TCHP, TEF, TEPSIN, TESK1, TET2, TEX261,
TEX264, TF, TFAP4, TFF3, TFG, TGFBI, TGM1, TGM2, TGM5, THAP4, THBS1, THEMIS2, THOC6, THRA, THUMPD2, TIAL1, TIAM2, TIMP1, TINF2, TIPARP, TJP1, TJP3, TLE5, TLN2, TMCC1,
TMCC3, TMCO6, TMED5, TMEM106C, TMEM123, TMEM126B, TMEM164, TMEM165, TMEM175, TMEM237, TMEM248, TMEM259, TMEM79, TMEM88, TMEM8B, TMTC2, TMUB1, TNC, TNFAIP2, TNFRSF12A, TNFSF12, TNFSF12-TNFSF13, TNFSF13, TNNI3, TNNT2,
TNNT3, TNPO2, TOLLIP, TOM1, TOMM40L, TOP1MT, TOX2, TP73, TPCN1, TPK1, TPM2, TPP1, TPPP3, TPR, TPRA1, TPRG1, TRA2B, TRABD, TRADD, TRAF1, TRAF3IP3, TRAK1, TRAP1, TRAPPC1, TRAPPC10,
TRAPPC11, TRAPPC12, TRAPPC14, TRERF1, TREX2, TRIB2, TRIM25, TRIM29, TRIM33, TRIM47, TRIM7, TRIP6, TRPC4AP, TRPM1, TRPS1, TRPV2, TRPV6, TRRAP, TSC2, TSC22D2, TSC22D3, TSEN34, TSPAN15, TSPAN8, TSPYL2,
TSTD1, TSTD2, TTC12, TTC32, TTYH3, TXNDC5, TXNIP, TYMP, TYMS, TYRP1, TYW3, UAP1, UBA3, UBE2A, UBE2G1, UBN2, UBP1, UBTF, UBXN1, UBXN6, UCHL5, UCK2, UGP2, ULK3, UNC45A,
UPF1, UPP1, UQCC5, UROD, USB1, USF2, USP15, USP2, USP30, USP31, USP38, USP46, USP53, VAC14, VAMP4, VAV3, VCL, VEGFA, VIPR1, VIT, VPS13A, VPS13B, VPS26B, VPS33B, VSIG10L,
VWA5A, WDFY3, WDR13, WDR18, WDR33, WDR4, WDR47, WDR54, WFDC3, WIPF1, WNK1, WNT10A, WNT2B, WNT3, WNT4, WNT5B, WRAP53, WRAP73, WRN, WWC2, WWOX, WWP2, XBP1, XPO1, XPR1,
XRCC4, YDJC, YIPF1, YIPF2, YPEL5, YTHDC2, ZBTB1, ZBTB21, ZBTB45, ZC3H13, ZCCHC14, ZDHHC16, ZDHHC9, ZFP62, ZG16B, ZGPAT, ZHX3, ZMAT1, ZNF213, ZNF217, ZNF385A, ZNF410, ZNF414, ZNF420, ZNF462,
ZNF467, ZNF580, ZNF623, ZNF646, ZNF664, ZNF711, ZNF750, ZNF800, ZXDC, ZZEF1, ZZZ3
